# Charcot-Marie-Tooth disease type 4B3

Organism: Homo sapiens
Source: GenCC gene-disease validity submissions

Genes (1):
- SBF1 (SET binding factor 1): limited (autosomal recessive, Ambry Genetics); moderate (autosomal recessive, ClinGen) PMID:12668758 PMID:20658556; strong (autosomal recessive, Labcorp Genetics (formerly Invitae)) PMID:11994405 PMID:21210780; supportive (autosomal recessive, Orphanet) PMID:23749797; 1 more

Identifier: MONDO:0014117
